Trypsin-like cysteine/serine peptidase domain
Homo sapiens, Harmonizome dataset InterPro Predicted Protein Domain Annotations

Link: https://www.ebi.ac.uk/interpro/entry/IPR009003
Set type: protein domain
Association: protein-protein domain associations by sequence similarity to domain signatures
Measurement: association by computational motif search

Genes (120):
PRSS56 PRSS21 PRSS41 CTRC TMPRSS3 KLK1 CELA3A KLK12 TPSB2 PRSS8 F7 CFB PRSS12 TPSAB1 PRSS42P PLAT GZMM PRSS23 HTRA1 PRSS33 TMPRSS2 C1RL CTSG KLK7 PRSS38
F9 PRSS54 PRSS46P CTRL KLK9 GZMH CELA1 PRTN3 F11 MST1L PRSS37 HPR KLK14 KLK2 PRSS3 HTRA2 TMPRSS6 GZMB MASP2 ST14 PRSS36 PRSS57 KLK13 COX15 ELANE
TMPRSS12 PRSS35 TMPRSS7 GZMK HABP2 PRSS58 TMPRSS11E AZU1 CELA3B MST1 PAMR1 CMA1 PLG HGFAC TMPRSS11B CELA2B PROZ KLKB1 PRSS27 HTRA3 F12 PRSS50 PRSS45P TMPRSS9 KLK3
PLAU C2 KLK5 KLK15 TMPRSS4 CTRB2 TPSG1 PRSS2 FAM111A KLK11 CFI PROC TMPRSS5 OVCH1 FAM111B GZMA KLK4 C1R F10 TYSND1 KLK10 PRSS1 TMPRSS13 PRSS55 TPSD1
CELA2A HPN TMPRSS11D C1S CFD HP PRSS48 PRSS22 KLK8 PRSS53 TMPRSS15 HGF TMPRSS11A F2 ACR KLK6 TMPRSS11F MASP1 HTRA4 CORIN
